# CUX1 (cut like homeobox 1)

Organism: Homo sapiens
Source: RegNetwork

Targets (1394):
AAMDC, ABCA12, ABCA13, ABCB5, ABCB6, ABCF3, ACTC1, ACTG2, ACTRT3, ACVR1, ACVR2A, ACVRL1, ACYP1, ADAM23, ADAMTS2, ADAMTS6, ADAMTS8, ADAR, ADCY10, ADCY4, ADGRL2, ADK, ADO, ADORA3, ADPRS,
ADRA1B, ADRB2, AFM, AGAP2, AGPAT1, AGPS, AIG1, AJUBA, AKAP11, ALCAM, ALDH1A3, ALDOC, AMMECR1L, AMPD2, ANGPT2, ANK3, ANKRA2, ANKRD34A, ANO4, ANP32A, AP1G2, AP3D1, AP4B1, APBB2, APEH,
APOLD1, ARAP1, ARF5, ARHGAP32, ARHGAP35, ARHGEF35, ARHGEF38, ARHGEF5, ARMC12, ASAP2, ASB9, ASCL2, ASIC1, ASIC4, ASPN, ASXL1, ATL3, ATP5F1A, ATP8A1, ATPSCKMT, ATRAID, ATXN3, ATXN7L1, ATXN7L2, B3GALT2,
B3GALT4, B3GAT3, B4GAT1, B9D1, BABAM2, BAHCC1, BAIAP2L1, BAIAP2L2, BAMBI, BBOX1, BCAT2, BCL2, BCL6, BCORL1, BDNF, BFAR, BFSP1, BHLHE22, BHLHE41, BIN1, BIRC6, BLOC1S1, BLOC1S1-RDH5, BPGM, BRD3OS,
BRD9, BRIP1, BRIX1, BRMS1, BTBD9, BTF3, BUD31, C12orf60, C17orf75, C1orf198, C1orf21, C1QL3, C1QL4, C1QTNF7, C1R, C2CD2L, C2orf68, C2orf69, C5orf58, C6orf120, CA12, CACNA1E, CACNB1, CACNG2, CACNG5,
CADM1, CADM2, CADPS, CALCR, CALD1, CAMK2D, CAMKK2, CAPN3, CAPZA3, CARF, CASC16, CASC2, CASKIN1, CASZ1, CBFB, CBLN3, CBR3, CBX1, CBX3, CBX4, CBX5, CCDC106, CCDC12, CCDC140, CCDC148,
CCDC148-AS1, CCDC33, CCDC34, CCDC59, CCNA2, CCT3, CD19, CD27-AS1, CD2BP2, CD63, CD68, CDC20B, CDC25A, CDC26, CDC42BPA, CDH19, CDH23, CDHR3, CDK1, CDK16, CDK19, CDKAL1, CDKL1, CDKN1B, CDNF,
CELF2, CELF6, CELSR2, CEP89, CFAP119, CFAP68, CFTR, CHAT, CHD2, CHD3, CHM, CHN1, CHRD, CHRNA7, CHRNE, CHST14, CLCA2, CLDN1, CLDN10, CLDN22, CLLU1-AS1, CLU, CMSS1, CMTM2, CMTM8,
CNIH1, CNTD1, CNTNAP4, COA3, COASY, COG1, COMTD1, COXFA4, CPA6, CPNE1, CPO, CPS1, CR2, CRABP2, CREB3L4, CREBBP, CREM, CRMP1, CRYAB, CRYL1, CS, CSF2, CSGALNACT1, CST3, CSTF2T,
CT47A1, CT47A6, CTBP2, CTF1, CTIF, CTNNAL1, CTSA, CTSC, CTSK, CTSL, CUTALP, CWC27, CWF19L2, CXCL16, CXCL6, CXorf38, CXXC4, CYBB, CYP1A2, CYP1B1, CYP24A1, CYTH2, DACH1, DBIL5P, DBX1,
DCAF5, DCN, DCP2, DCST1, DDIT4L, DDX10, DDX4, DENND6A, DEPDC5, DGAT1, DGKB, DHX15, DIABLO, DIMT1, DIO2, DIO2-AS1, DIO3, DLEU1, DLG2, DLG3, DLG4, DLGAP1-AS3, DLX6, DMD, DMRT3,
DNAH9, DNAJA4, DNAJB14, DNAJB5, DNAJC17, DNAJC21, DNAJC22, DNAL4, DOK6, DPCD, DPH3, DPP10, DRD2, DRD3, DRG2, DRGX, DROSHA, DSEL, DTX3, DUSP10, DZANK1, E2F3, EAF2, EBF1, EBF2,
ECI1, ECT2, EDA, EEF2KMT, EFCAB14-AS1, EFCAB5, EFEMP2, EFNB2, EFR3B, EGFR-AS1, EGLN3, EHMT2, EIF2A, EIF4E, ELAC2, ELAPOR2, ELAVL2, ELF4, ELK1, EMC6, EME2, EMP1, EMX2, EMX2OS, ENOPH1,
ENTPD1, ENTPD3-AS1, EPC1, EPC2, EPHA1, EPHA3, EPHA6, EPHB1, EPHX3, EPPIN, EPPIN-WFDC6, EPS15, EREG, ERGIC3, ESM1, ESRRG, ETS1, ETV1, ETV2, ETV6, EVX2, EXTL2, EYS, F2RL2, F5,
FADS1, FADS2, FADS3, FAM168A, FAM184A, FAM193A, FAM204A, FAM3A, FAM78A, FAM86JP, FAM8A1, FASTKD3, FAT1, FAT3, FAT4, FBRS, FBXW10, FBXW10B, FBXW5, FCHSD2, FECH, FERRY3, FEZF1, FEZF2, FGF12,
FGF13, FGF16, FGF21, FGF7, FGF8, FGFR2, FHDC1, FHIP2A, FHL5, FLJ12825, FLRT2, FMN2, FNBP1, FNDC3A, FOXD3, FOXF2, FOXG1, FOXI1, FOXI3, FOXN3, FOXN3-AS1, FRMPD1, FTO, FTSJ3, FUNDC2P2,
FZD10-AS1, FZD4, GABBR1, GABBR2, GABRA1, GABRB3, GALNT4, GALNTL6, GAN, GANAB, GAREM1, GARS1, GART, GAS2L1, GATA3, GATA4, GATAD2B, GC, GCG, GCHFR, GDF10, GFRA1, GINS3, GIT1, GLG1,
GLI3, GLRX2, GNAL, GNAQ, GNAS, GNAZ, GNG4, GNG8, GNRH1, GOLGA5, GOPC, GORASP2, GPATCH2, GPHB5, GPM6A, GPR21, GPR82, GPSM3, GPT, GPX1, GREP1, GRIA4, GRIN1, GRINA, GRM8,
GRTP1, GRWD1, GSK3B, GSN, GSTO2, GSX1, GSX2, H2AC1, H2AC21, H2BC21, HDAC9, HES1, HHIP-AS1, HMGB1, HMGXB3, HNF4A, HNRNPA1P33, HNRNPC, HNRNPF, HNRNPR, HOTAIRM1, HOXA10, HOXA10-AS, HOXA10-HOXA9, HOXA11,
HOXA2, HOXA3, HOXA9, HOXB-AS3, HOXB1, HOXB3, HOXB4, HOXB5, HOXB7, HOXB8, HOXC10, HOXC4, HOXC5, HOXC6, HOXC9, HOXD-AS2, HOXD10, HS3ST1, HSD3B7, HSPA1A, HSPA1L, HSPD1, HUNK, HYDIN, ID2,
ID3, IDH3G, IFNG, IFT57, IFT70B, IFT80, IGDCC3, IGIP, IGSF11-AS1, IGSF6, IKZF2, IL13RA1, IL13RA2, IL18BP, INCA1, INHBA, INSRR, INSYN2B, INTS4P2, INVS, IRAK1, IRS1, ITGB1, ITGB6, ITIH1,
ITIH3, JAG1, JAKMIP2, JMJD4, KANSL1-AS1, KAT14, KAT2A, KAT2B, KBTBD12, KCNA1, KCNA4, KCND1, KCND2, KCNH7, KCNJ10, KCNJ2, KCNJ3, KCNMA1, KCTD1, KCTD8, KDM2B, KDM3A, KDM8, KIAA0319, KIAA1586,
KIAA1671, KIF17, KIF18B, KIF19, KIF26B, KIF3A, KIF3C, KITLG, KLF12, KLF14, KLF5, KLHDC8A, KLHL14, KLHL4, KLHL41, KMT2A, KRAS, KRT10-AS1, KRT25, LAGE3, LAMB1, LAMC1, LANCL3, LARP4, LCAT,
LCMT2, LCP1, LDB3, LECT2, LELP1, LGALS3, LHX2, LIM2, LIMA1, LIMD2, LIN28B, LIN37, LINC-PINT, LINC00398, LINC00466, LINC00570, LINC00692, LINC00698, LINC00707, LINC00892, LINC00926, LINC00938, LINC00963, LINC01016, LINC01089,
LINC01124, LINC01305, LINC01591, LINC01625, LINC01630, LINC01776, LINC01924, LMF2, LMNA, LMNB2, LNX1-AS1, LOC100132215, LOC100144595, LOC100289230, LOC100289511, LOC100505658, LOC100506368, LOC100507389, LOC145783, LOC145845, LOC400940, LOC646903, LOXL1-AS1, LPCAT3, LRATD2,
LRIT2, LRIT3, LRMDA, LRP12, LRP2, LRP3, LRP8, LRRC14, LRRC28, LRRC55, LRRC8C-DT, LRRN4CL, LRRTM4, LSM2, LSMEM2, LYPD1, LYSMD1, LYSMD2, LZTFL1, LZTS2, MAB21L1, MAB21L2, MACO1, MAD2L2, MADD,
MAFG, MAGEB1, MAGEB4, MAP1LC3A, MAPDA, MAPK13, MAPKAPK2, MARCHF4, MARCHF8, MARK4, MATCAP1, MAX, MBD1, MBNL1, MCF2, MCM5, MCRIP1, MCTS2, MDC1, MDGA1, MEF2C, MEIS1, MEIS1-AS3, MEIS3, MEOX1,
METAP2, MEX3C, MFAP5, MFHAS1, MFSD11, MGAT4A, MGAT5B, MGC16025, MGST1, MICAL2, MID1, MIER1, MIOX, MIR103B2, MIR10A, MIR1203, MIR1226, MIR1228, MIR1231, MIR124-2, MIR124-2HG, MIR1244-1, MIR1244-2, MIR1244-3, MIR1251,
MIR1258, MIR125B1, MIR125B2, MIR1265, MIR1278, MIR1287, MIR1306, MIR134, MIR147B, MIR181A1, MIR181B1, MIR181B2, MIR1908, MIR193A, MIR195, MIR196B, MIR218-2, MIR219A2, MIR30C1, MIR30E, MIR3175, MIR3187, MIR323B, MIR3618, MIR362,
MIR3660, MIR374B, MIR382, MIR3907, MIR3926-1, MIR3926-2, MIR3940, MIR3974, MIR3975, MIR421, MIR4256, MIR4268, MIR4285, MIR4297, MIR4466, MIR4469, MIR4500HG, MIR4518, MIR4646, MIR4649, MIR4659A, MIR4700, MIR4709, MIR4723, MIR4740,
MIR4793, MIR485, MIR497, MIR500A, MIR500B, MIR501, MIR511, MIR548AC, MIR548AU, MIR548AV, MIR555, MIR5580, MIR5582, MIR567, MIR568, MIR5698, MIR577, MIR586, MIR601, MIR615, MIR630, MIR637, MIR660, MIR668, MIR676,
MIR7-1, MIR718, MIR762, MIR9-2, MIR939, MIR99A, MIRLET7C, MISP3, MKRN1, MLF2, MLH1, MLST8, MLX, MN1, MORC2, MORC4, MPC2, MPV17, MRPL18, MRPL22, MRPL34, MRPL43, MRPL51, MRPS11, MSRA,
MSTN, MTHFR, MTHFS, MTX1, MVB12A, MYEF2, MYF5, MYF6, MYH4, MYLK2, MYO1B, MYT1, MZB1, NAA50, NAGLU, NAP1L3, NAT10, NBAT1, NCDN, NCOR1, NDST2, NDUFA1, NDUFS3, NEDD4L, NEK10,
NEURL4, NEUROG1, NEUROG2, NFASC, NFIA, NFIB, NFXL1, NFYB, NGLY1, NHLH2, NHSL2, NKAP, NKRF, NKX2-2, NKX6-1, NLGN1, NLGN2, NLRP12, NMT1, NMUR2, NNT, NOL4, NPAS1, NPAS3, NPAT,
NPPB, NPPC, NPRL2, NPTX1, NPTXR, NR2F1, NR2F1-AS1, NR2F2, NR3C2, NRBF2, NRG1, NRG3, NRK, NRXN1, NRXN2, NSDHL, NTN1, NTRK1, NTRK3, NUBPL, NUDT21, NUDT22, NUMA1, NUP214, NWD2,
NXPH2, OBSCN, OGFRL1, OGFRP1, OGG1, OLFML3, ONECUT3, OPCML, OPN5, OR13C9, OR13D1, OR1S1, OR1S2, OR2A25, OR2F1, OR4A15, OR4A16, OR4A47, OR4C16, OR4D10, OR4E2, OR51I2, OR51M1, OR52A1, OR52A5,
OR52K1, OR52K2, OR5AK2, OR5AK4P, OR5W2, OR6C3, OR6K6, OR6N2, OR8B3, OR9G4, OR9I1, ORAI3, OS9, OSBP, OTOF, OTOP2, OTOP3, OTP, OVCA2, OVOL1, OXGR1, P2RY12, PA2G4, PABPC1L, PAGR1,
PAN2, PAPOLB, PAQR3, PAQR6, PARTICL, PAX3, PAX6, PAX7, PCBP1-AS1, PCDH1, PCDH11X, PCDH15, PCDHA1, PCDHA10, PCDHA13, PCDHA4, PCDHA5, PCDHA7, PCDHA8, PCDHAC2, PCDHB13, PCDHGA8, PCDHGB2, PCDHGB4, PCDHGB5,
PCGF2, PCNA-AS1, PDCD10, PDE1B, PDE1C, PDE4D, PDE4DIP, PDHA2, PDIA2, PDK3, PEPD, PEX1, PHF12, PHTF1, PIERCE1, PIGN, PIGP, PIP4K2B, PIPOX, PITX2, PKD2L2, PLA2G15, PLCB1, PLCE1, PLCH2,
PLEKHA6, PLOD3, PLPP5, PLXNA1, PMVK, POC1B, POC1B-GALNT4, POFUT4, POLG2, POMGNT1, POU2F1, PPFIA2, PPM1A, PPM1E, PPP1R16A, PPP1R1C, PPP1R27, PPP1R3D, PPP1R3F, PPP2R5D, PPP3CA, PPP6R1, PPT2, PPT2-EGFL8, PRDX2,
PRKACB, PRKG1-AS1, PRKRA, PRMT6, PROSER3, PRPF6, PRR19, PRR9, PRRT3-AS1, PRX, PSMA1, PSMA3-AS1, PSMD13, PSME3IP1, PTCH1, PTCHD1, PTCHD4, PTGFRN, PTH1R, PTMA, PTPN2, PTPN4, PTPRA, PTPRCAP, PUS10,
PUSL1, PYM1, PYY, PYY2, RACGAP1, RAMAC, RAP1B, RAPGEF2, RASGRF1, RB1, RBFOX1, RBM15B, RBM24, RBM39, RBM48, RBMS3, RBP5, RBPMS, RBSN, RECQL5, REEP1, RELCH, RERE, RGMA, RGS5,
RGS8, RIC8A, RIC8B, RIMS1, RIMS2, RLF, RNF123, RNF128, RNF133, RNF170, RNF182, RNF20, RNF215, RNF31, RPA3, RPL14, RPL22, RPL9, RPLP1, RPS18, RPS25, RPS4X, RPS6KA3, RRAGA, RRP36,
RRP8, RSPO1, RTBDN, RTN1, RTN3, RTN4IP1, RTN4RL1, RUNX1T1, RUSC1, RXRG, SAAL1, SALL1, SAMD1, SAMD13, SAP18, SARM1, SATB1, SCARNA14, SCARNA21, SCML1, SCN1B, SCN5A, SCYL1, SDC3, SDCCAG8,
SDHD, SEL1L2, SELENOH, SEMA5A, SEPTIN4, SERPINE2, SERTAD3, SETD5, SFMBT2, SGK1, SGMS2, SHC2, SHOX2, SIK3, SIRT7, SIX1, SIX3, SKP1P2, SLAIN1, SLAMF1, SLC10A2, SLC12A6, SLC18A3, SLC22A20P, SLC22A7,
SLC25A22, SLC25A28, SLC25A37, SLC2A2, SLC30A7, SLC35D2, SLC35D3, SLC35H1, SLC39A2, SLC44A4, SLC4A4, SLC51B, SLC52A2, SLC5A7, SLC6A5, SLC6A6, SLC6A9, SLC7A11-AS1, SLC9B1, SLC9B2, SLIT3, SLITRK1, SLITRK2, SMAD4, SMAD6,
SMARCA2, SMG6, SMG7-AS1, SMIM30, SMIM32, SNHG16, SNORA23, SNORA2B, SNORA46, SNORA67, SNORD11, SNORD11B, SNORD121A, SNORD1C, SNORD56, SNORD57, SNORD66, SNORD71, SNORD86, SNORD9, SNRNP48, SOCS2, SOCS5, SOD2-OT1, SOD3,
SOX11, SOX6, SOX9, SP7, SP8, SP9, SPACA5, SPACA5B, SPATA25, SPATA7, SPOCK3, SPP2, SPRY3, SPRYD3, SPX, SRPK2, SRR, SSRP1, ST20-AS1, ST8SIA3, STIP1, STPG2, SULF2, SUPT7L, SVIL,
SYN1, SYNE2, SYNGAP1, SYNJ2BP, SYNJ2BP-COX16, SYNPO2L, SYT1, SYT2, TACC2, TAGLN3, TAOK3, TAP2, TAS2R40, TATDN1, TBC1D10B, TBC1D2, TBR1, TBX21, TBX5-AS1, TBXAS1, TC2N, TCERG1L, TCF21, TCF4, TCF7L2,
TEAD1, TEAD2, TECRL, TEF, TEKTL1, TENM3-AS1, TENT4A, TENT4B, TENT5A, TERB2, TEX44, TFAP2A, TFAP2A-AS1, TFAP2B, TFR2, THPO, THRSP, TIAM2, TIGAR, TIGD5, TIGD6, TIMELESS, TIMM10, TLE3, TLX1,
TM4SF4, TMCC1, TMED10, TMEM125, TMEM132E, TMEM156, TMEM160, TMEM178A, TMEM190, TMEM25, TMEM256, TMEM256-PLSCR3, TMEM265, TMEM41B, TMEM53, TMEM67, TMX4, TNFRSF25, TNIK, TNNC2, TNNI2, TNRC6B, TOP1MT, TOP1P1, TOP2A,
TPM1, TPM2, TPP1, TPPP2, TPR, TRAF3IP2, TRIB2, TRIM10, TRIM3, TRIM44, TRIM62, TRIM71, TRPC4AP, TRPS1, TSC22D1-AS1, TSC22D3, TSHZ3, TSPAN6, TSSK3, TSSK4, TST, TTC22, TTC7B, TTN, TUBA1A,
TUBB4B, TUFT1, TUT4, TXNDC16, TXNRD3, TYR, UBA1, UBA7, UBASH3B, UBE2Q1, UBR2, UCKL1, UFSP2, UGCG, UGDH-AS1, UGT1A9, UHRF2, UNC13C, UNC45A, UNC5A, UNCX, UOX, UROD, USP21, USP47,
UTP4, UTS2R, VAC14-AS1, VANGL2, VAV3-AS1, VAX1, VGLL3, VPS16, VWA7, WDFY3, WDR12, WDR45, WDR49, WDR73, WDR81, WIF1, WIPF1, WNK1, WNT1, WNT10B, WNT5A, WNT7B, XKR4, XKR6, YIF1B,
YIPF3, YIPF6, YWHAG, ZBED5-AS1, ZBED6, ZBTB20, ZBTB22, ZBTB9, ZC3H11A, ZC3H15, ZCCHC8, ZCWPW1, ZEB2-AS1, ZFHX2, ZFHX3, ZFHX4, ZHX2, ZIC4, ZIC5, ZIK1, ZKSCAN1, ZMYND10, ZNF174, ZNF296, ZNF318,
ZNF334, ZNF335, ZNF385A, ZNF385B, ZNF408, ZNF451, ZNF48, ZNF503, ZNF503-AS1, ZNF574, ZNF581, ZNF608, ZNF668, ZNF689, ZNF804A, ZNF860, ZRANB1, ZSCAN32, ZSWIM8-AS1
